# sensory perception of chemical stimulus

Organism: Bos taurus
Source: Gene Ontology annotations
Aspect: biological process
Further genes annotated only to more specific terms: 919
Evidence codes: IBA biological aspect of ancestor; IEA electronic annotation

The series of events required for an organism to receive a sensory chemical stimulus, convert it to a molecular signal, and recognize and characterize the signal. This is a neurological process.

Genes annotated directly: involved in, IEA (65):
A0A3Q1LU72 A0A3Q1LY11 A0A3Q1MD42 A0A3Q1N7Q7 A0A3Q1NEE9 A0AAA9SSJ5 A0AAA9TJH7 A0AAA9TS10 BOSTAUV1R414 BOSTAUV1R416 BOSTAUV1R418 F1MNY9 F1MT34 F1N263 F1N7L2 LOC112442216 OR1AF3 OR1AH6 OR1AK3 OR1D3 OR1E2 OR1E2B OR1F1 OR1F1E OR1G4
OR1I3 OR1I4 OR1J4 OR1J4B OR1J4D OR1J4E OR1L19 OR1L20 OR1L21 OR1L8E OR1M1 OR1N1 OR1N2 OR1Q1 OR1S7 OR1S8 OR7A10 OR7A100 OR7A103 OR7A107 OR7A10B OR7A115 OR7A65 OR7A80 OR7A83
OR7A85 OR7A90 OR7C19 OR7C71 OR7D2 OR7E182 OR7E200 OR7G46 OR7G47 OR7G49 OR7G50 OR7G51 OR7H3 TAAR3 TAAR5

Genes annotated directly: involved in, IBA (5):
CNGA2, GNAL, GNAS, CNGA1, CNGA4

Identifier: GO:0007606
Synonyms: chemosensory perception
Parent terms: is a sensory perception
Child terms with annotated genes: sensory perception of smell (933); detection of chemical stimulus involved in sensory perception (958); sensory perception of taste (38)
